ZNF770 (zinc finger protein 770)
Homo sapiens, ChEA3 tissue library, ovary

Content: genes co-expressed with the factor in samples of this tissue

Co-expressed genes (300):
ZNF518A, UBE3A, FEM1B, ALG10B, ZNF322, HNRNPLL, ZBTB44, TIA1, ZNF644, XPO1, ATL2, ZNF680, ZNF148, ZNF33A, DDX6, MOB1A, SLC30A6, PPP4R2, ZBTB33, ZNF107, REST, ZBTB41, CREB1, DYRK2, SPAST,
SP3, DPY19L4, ZNF800, CGGBP1, ZMYM2, PHIP, SERP1, SF3B1, CTDSPL2, LRPPRC, ATF7IP, ZNF146, NCKAP1, ZNF24, PRKCI, PURB, ZNF260, ZMYM4, GOLM2, GLRX5, PCMTD2, PLCG2, ARL5B, KRIT1, SLC38A2,
ARL5A, EIF2AK2, ZNF664, RCN2, BIRC6, IREB2, ZFP62, CUL5, WASL, RBM27, TMEM106B, POLR2M, KLHL24, TBL1XR1, CAND1, TNKS2, SPRED1, PUM2, ZC3H11A, GABPA, CCNT2, RPRD1A, SIX4, ADGRA3, TMEM260,
AFTPH, GTF2I, TRMT1L, SLC25A36, EDEM3, ZBTB10, FAM8A1, PCMTD1, PPM1A, ELMOD2, STAG2, AQR, RICTOR, OXR1, ZNF292, ADNP, MFN1, SLC38A1, COP1, ZZZ3, LMAN1, SOS1, FBXL3, XIAP, FZD3,
RBBP4, PIK3CA, SLC35A5, LMBR1, TRUB1, SINHCAF, FAM20B, CTNNB1, ZNF254, ZNF91, PPP4R3B, PTPN4, ASXL2, IFT70B, WAPL, RIF1, ZBTB1, RAB11FIP2, TOMM70, MAP4K3, ZNF678, LRRC58, DCUN1D1, ATXN7L3B, CFAP97,
IRF2BP2, C5orf24, SCYL2, FRS2, KANSL1L, MAP9, ZDHHC20, DSG2, SKIL, TOMM20, PREPL, SUCO, NAB1, EXOC4, PIK3C2A, BMPR2, EPC2, ERBB4, MAN1A2, VCPIP1, KDM6A, CANX, RLIM, CAPN7, ZNF623,
CMTM6, GTF2A1, AGL, TMEM87B, MTX3, B3GNT2, ZNF681, EPC1, NRSN1, STRN, ZKSCAN8, PDS5A, OMA1, ANKIB1, ZFR, ZYG11B, PPP3R1, RBM12B, RHOQ, BMPR1A, ADD3, MTPN, PCNP, TMED7, APPL1,
FOXN2, PHF20L1, KCTD12, SLC30A9, MORC3, SCAI, VEZF1, LIMS1, SPG21, SCAF11, NRIP1, ICE1, SMARCAD1, SIKE1, PAIP1, MAGT1, CCNG2, NUP205, SLC25A46, ZNF451, KDM3B, TMEM165, AHR, ATM, CAPRIN1,
PHB2, PDIA3, PLLP, MINDY2, STK38L, HIPK3, AVL9, RAB2A, FHIP2A, TP53INP1, IQGAP1, NUP133, CARF, RPS3A, TSPAN3, RPS7, TFAM, MRPS30, UBXN2B, LMBRD2, ZNF98, ZNF572, THNSL1, TASOR2, SESN3,
DENND11, VKORC1L1, RPS8, LRBA, RYBP, PAWR, ZMYM1, SACK1A, MKLN1, ALG10, TM9SF2, PDIK1L, UBTD2, CCNI, SPIN1, PBRM1, EIF1AX, ENPP4, EFCAB14, ATP2B1, GPBP1L1, HEATR1, FNBP1L, AZIN1, SCAMP1,
RLF, RYK, RAB22A, RO60, SRP9, PATJ, KATNBL1, PIK3R4, SPG11, AP001052.1, HACD2, FBXL4, HBP1, POLR2B, H3-3A, RPL10A, LATS1, N4BP2, ZBTB11, FNIP1, VMA21, FBXO21, MOB1B, BBS10, ACAP2,
FGD4, GLCE, ZMYND11, ZNF627, EFR3A, TRAPPC8, ARHGAP5, LIN7C, AFF4, NDUFS1, PPEF2, IL1RAP, KLF3, RNF138, PPP4R3A, EPM2AIP1, HSD17B12, BNIP2, UBXN7, DNAJC10, PKN2, TM9SF3, MSL2, THADA, SCAF8
